Organism: Aspergillus nidulans FGSC A4
Source: Gene Ontology annotations
Aspect: biological process
Evidence codes: IBA biological aspect of ancestor; IEA electronic annotation; ISA sequence alignment

Genes annotated directly (3):
- pgkA (phosphoglycerate kinase pgkA): involved in, IBA
- gpdA (glyceraldehyde 3-phosphate dehydrogenase GpdA): acts upstream of or within, ISA PMID:3066699
- fbp1 (fructose 1,6-bisphosphate 1-phosphatase): involved in, IBA

Genes annotated directly: involved in, IBA; IEA (7):
- acuF (phosphoenolpyruvate carboxykinase PCK1)
- ANIA_02875 (fructose-bisphosphate aldolase FBA1)
- ANIA_04462 (pyruvate carboxylase pycA)
- ANIA_05843 (protein pdkA)
- ANIA_05908 (protein tpiB)
- ANIA_06037 (glucose-6-phosphate isomerase)
- tpiA

GO term: gluconeogenesis
The formation of glucose from noncarbohydrate precursors, such as pyruvate, amino acids and glycerol.
Identifier: GO:0006094
Synonyms: glucose biosynthesis; glucose biosynthetic process
Parent terms: is a glucose metabolic process; is a hexose biosynthetic process
